Compound: 2-Furanmethanethiol, 5-(3-pyridinyl)-
Species: Homo sapiens
Database: DSigDB
Evidence: ChEMBL activity

Targets (1):
- CYP2A6 (cytochrome P450 family 2 subfamily A member 6)
